# Poroma

Organism: Homo sapiens
Source: Harmonizome dataset DisGeNET Gene-Disease Associations
Set type: disease
Association: gene-disease associations curated from genetic association studies
Measurement: genetic association by data aggregation from genome-wide association and other genetic association studies

Genes (9):
YAP1 WWTR1 NUTM1 WNT10A PCNA MAML2 HRAS TP53 EGFR

Link: https://www.disgenet.org/browser/0/1/0/C2717981
